Organism: Escherichia coli K-12
Source: Gene Ontology annotations
Aspect: molecular function
Evidence codes: IBA biological aspect of ancestor; IDA direct assay; IEA electronic annotation

Genes annotated directly (1):
- rppH (RNA pyrophosphohydrolase): enables, IDA PMID:18202662; IBA; IEA

GO term: mRNA 5'-diphosphatase activity
Catalysis of the removal of a 5' terminal diphosphate from the 5'-triphosphate end of an mRNA, leaving a 5'-monophosphate end.
Identifier: GO:0034353
Parent terms: is a polynucleotide 5'-phosphatase activity; is a pyrophosphatase activity; is a catalytic activity, acting on RNA
